Organism: Xenopus tropicalis
Source: Gene Ontology annotations
Aspect: biological process
Evidence codes: IBA biological aspect of ancestor

Genes annotated directly: involved in, IBA (5):
sod1, prdx1, ccs, sod3, prdx2

GO term: removal of superoxide radicals
Any process, acting at the cellular level, involved in removing superoxide radicals (O2-) from a cell or organism, e.g. by conversion to dioxygen (O2) and hydrogen peroxide (H2O2).
Identifier: GO:0019430
Synonyms: cellular detoxification of superoxide radicals; removal of O2-; removal of oxygen free radicals
Parent terms: is a superoxide metabolic process; is a cellular oxidant detoxification; part of cellular response to superoxide
